Set: bone resorption
Species: Homo sapiens
Database: Harmonizome dataset GO Biological Process Annotations 2023
Description: The process in which specialized cells known as osteoclasts degrade the organic and inorganic portions of bone, and endocytose and transport the degradation products. (Gene Ontology, GO_0045453)
Link: http://amigo.geneontology.org/amigo/term/GO_0045453
Set type: biological process
Association: gene-biological process associations from curated gene annotations
Measurement: association by literature curation

Genes (9):
- ACP5 (acid phosphatase 5, tartrate resistant)
- GPR55 (G protein-coupled receptor 55)
- IL7 (interleukin 7)
- PTH (parathyroid hormone)
- PTK2B (protein tyrosine kinase 2 beta)
- RAB3D (RAB3D, member RAS oncogene family)
- SRC (SRC proto-oncogene, non-receptor tyrosine kinase)
- TPP1 (tripeptidyl peptidase 1)
- ZNF675 (zinc finger protein 675)
